Organism: Aspergillus nidulans FGSC A4
Source: Gene Ontology annotations
Aspect: biological process
Evidence codes: IBA biological aspect of ancestor; IEA electronic annotation

Genes annotated directly (1):
- ANIA_02701 (protein hamE): involved in, IBA; IEA

GO term: energy homeostasis
Any process involved in the balance between food intake (energy input) and energy expenditure.
Identifier: GO:0097009
Parent terms: is a multicellular organismal-level homeostasis
